microRNA set: DIDO1
Species: Homo sapiens
Database: miEAA, NPInter mature

microRNAs (43):
hsa-miR-615-3p, hsa-miR-543, hsa-miR-181d-5p, hsa-miR-454-3p, hsa-miR-181a-3p, hsa-miR-188-3p, hsa-miR-527, hsa-miR-148a-3p, hsa-miR-455-3p, hsa-miR-595, hsa-miR-196b-3p, hsa-miR-1324, hsa-miR-181b-5p, hsa-miR-4277, hsa-miR-744-3p, hsa-miR-516b-3p, hsa-miR-31-3p, hsa-miR-216a-3p, hsa-miR-181b-3p, hsa-miR-27a-3p, hsa-miR-181c-3p, hsa-miR-3681-3p, hsa-miR-516a-3p, hsa-miR-4262, hsa-miR-152-3p,
hsa-miR-3148, hsa-miR-4255, hsa-miR-488-3p, hsa-miR-575, hsa-miR-3157-5p, hsa-miR-128-3p, hsa-miR-452-3p, hsa-miR-1237-3p, hsa-miR-548c-3p, hsa-miR-374b-3p, hsa-miR-148b-3p, hsa-miR-27b-3p, hsa-miR-518a-3p, hsa-miR-1283, hsa-miR-93-3p, hsa-miR-3156-5p, hsa-miR-579-3p, hsa-miR-605-5p
